Organism: Homo sapiens
Source: DISEASES (Jensen lab), knowledge channel; confidence from 1 to 5

Genes annotated directly (3):
- APP (amyloid beta precursor protein): confidence 4, AmyCo
- MRPL39 (mitochondrial ribosomal protein L39): confidence 4, UniProtKB-KW
- SNCA (synuclein alpha): confidence 4, AmyCo | confidence 5, MedlinePlus

Genes annotated directly: confidence 5, MedlinePlus | confidence 4, UniProtKB-KW (19):
COX10, COX15, COXFA4, LRPPRC, MT-ATP6, MT-ND2, MT-ND3, MT-ND5, MT-ND6, NARS2, NDUFAF5, NDUFS7, NDUFV1, PDHA1, POLG, SCO2, SDHA, SURF1, TACO1

Genes annotated directly: confidence 5, MedlinePlus (60):
- IARS2 (isoleucyl-tRNA synthetase 2, mitochondrial)
- MT-TW (mitochondrially encoded tRNA tryptophan)
- NDUFA12 (NADH:ubiquinone oxidoreductase subunit A12)
- NDUFS1 (NADH:ubiquinone oxidoreductase core subunit S1)
- TTC19 (tetratricopeptide repeat domain 19)
- MT-TV (mitochondrially encoded tRNA valine)
- NDUFA2 (NADH:ubiquinone oxidoreductase subunit A2)
- TRMU (tRNA mitochondrial 2-thiouridylase)
- LIPT1 (lipoyltransferase 1)
- UQCRQ (ubiquinol-cytochrome c reductase complex III subunit VII)
- FARS2 (phenylalanyl-tRNA synthetase 2, mitochondrial)
- PET100 (PET100 cytochrome c oxidase chaperone)
- FOXRED1 (FAD dependent oxidoreductase domain containing 1)
- NDUFAF2 (NADH:ubiquinone oxidoreductase complex assembly factor 2)
- DLD (dihydrolipoamide dehydrogenase)
- GFM1 (G elongation factor mitochondrial 1)
- SLC19A3 (solute carrier family 19 member 3)
- SDHAF1 (succinate dehydrogenase complex assembly factor 1)
- MT-ND1 (mitochondrially encoded NADH dehydrogenase 1)
- PNPT1 (polyribonucleotide nucleotidyltransferase 1)
- BCS1L (BCS1 ubiquinol-cytochrome c reductase complex chaperone)
- EARS2 (glutamyl-tRNA synthetase 2, mitochondrial)
- NDUFS2 (NADH:ubiquinone oxidoreductase core subunit S2)
- NDUFS8 (NADH:ubiquinone oxidoreductase core subunit S8)
- NDUFA10 (NADH:ubiquinone oxidoreductase subunit A10)
- MT-CO3 (mitochondrially encoded cytochrome c oxidase III)
- LIAS (lipoic acid synthetase)
- MTFMT (mitochondrial methionyl-tRNA formyltransferase)
- APOE (apolipoprotein E)
- GTPBP3 (GTP binding protein 3, mitochondrial)
- HIBCH (3-hydroxyisobutyryl-CoA hydrolase)
- MT-TI (mitochondrially encoded tRNA isoleucine)
- FBXL4 (F-box and leucine rich repeat protein 4)
- GFM2 (GTP dependent ribosome recycling factor mitochondrial GFM2)
- SNCB (synuclein beta)
- SERAC1 (serine active site containing 1)
- SLC25A19 (solute carrier family 25 member 19)
- NDUFAF6 (NADH:ubiquinone oxidoreductase complex assembly factor 6)
- NDUFA1 (NADH:ubiquinone oxidoreductase subunit A1)
- NDUFV2 (NADH:ubiquinone oxidoreductase core subunit V2)
- NDUFS4 (NADH:ubiquinone oxidoreductase subunit S4)
- MT-ND4 (mitochondrially encoded NADH dehydrogenase 4)
- GBA1 (glucosylceramidase beta 1)
- TPK1 (thiamin pyrophosphokinase 1)
- AIFM1 (apoptosis inducing factor mitochondria associated 1)
- MT-TL1 (mitochondrially encoded tRNA leucine 1 (UUA/G))
- ETHE1 (ETHE1 persulfide dioxygenase)
- TSFM (Ts translation elongation factor, mitochondrial)
- BTD (biotinidase)
- MT-TK (mitochondrially encoded tRNA lysine)
- ECHS1 (enoyl-CoA hydratase, short chain 1)
- PDSS2 (decaprenyl diphosphate synthase subunit 2)
- NDUFA11 (NADH:ubiquinone oxidoreductase subunit A11)
- NDUFA9 (NADH:ubiquinone oxidoreductase subunit A9)
- SUCLG1 (succinate-CoA ligase GDP/ADP-forming subunit alpha)
- SUCLA2 (succinate-CoA ligase ADP-forming subunit beta)
- PDHB (pyruvate dehydrogenase E1 subunit beta)
- DLAT (dihydrolipoamide S-acetyltransferase)
- NDUFS3 (NADH:ubiquinone oxidoreductase core subunit S3)
- PDHX (pyruvate dehydrogenase complex component X)

Term: ICD10:G318
